# nicotinate-nucleotide adenylyltransferase activity

Organism: Dictyostelium discoideum
Source: Gene Ontology annotations
Aspect: molecular function
Evidence codes: IBA biological aspect of ancestor

Catalysis of the reaction: nicotinate beta-D-ribonucleotide + ATP + H+ = deamido-NAD+ + diphosphate.

Genes annotated directly (1):
- DDB_G0288757 (nicotinamide-nucleotide adenylyltransferase): enables, IBA

Identifier: GO:0004515
Synonyms: ATP:nicotinate-nucleotide adenylyltransferase activity
Parent terms: is a adenylyltransferase activity
